# increased cell cycle arrest in mitotic G1 phase in response to nitrogen starvation

Organism: Schizosaccharomyces pombe
Source: PomBase single-locus phenotype annotations

A cellular process phenotype in which cell cycle arrest in response to nitrogen starvation occurs in G1 phase, but its occurrence is increased.

Genes whose perturbation gives this phenotype (4):
- zfs1 (zinc finger protein): zfs1-6A (amino_acid_mutation, Not assayed or wild type, Flow cytometry data) PMID:29084823
- erh1 (protein erh1): erh1delta (deletion, Flow cytometry data) PMID:23145069
- pmp1 (dual-specificity MAP kinase phosphatase Pmp1): pmp1delta (deletion, Flow cytometry data) PMID:23843946
- cpc2 (40S ribosomal protein RACK1): cpc2+ (wild_type, Overexpression, Flow cytometry data) PMID:23843946

Identifier: FYPO:0004582
Synonyms: increased cell cycle arrest in mitotic G1 phase during cellular response to nitrogen starvation; increased cell cycle arrest in mitotic G1 phase in response to nitrogen depletion; increased cell cycle arrest in mitotic G1 phase in response to nitrogen deprivation; increased mitotic cell cycle arrest in G1 phase in response to nitrogen starvation; increased mitotic G1 arrest in response to nitrogen starvation; increased nitrogen deprivation-induced G1 arrest
Parent terms: is a decreased cell cycle arrest in mitotic G1 phase in response to nitrogen starvation
